MMV006319
Homo sapiens, Probes & Drugs

Targets (10):
- POLB (DNA polymerase beta): biochemical pActivity 4.1
- HT1: biochemical pActivity 5.32
- FFP: biochemical pActivity 4.25
- SLC2A1 (solute carrier family 2 member 1): biochemical pActivity 5.36
- MAPT (microtubule associated protein tau): biochemical pActivity 4.62
- LMGT2: biochemical pActivity 5.17
- FTL (ferritin light chain): biochemical pActivity 4.3
- RORC (RAR related orphan receptor C): biochemical pActivity 4.45
- AMPC: biochemical pActivity 4.4
- LMNA (lamin A/C): biochemical pActivity 4.85
